METRN (Homo sapiens): relations recorded in curated interaction databases

METRN interacts with A2M (IntAct/BioGRID) [PMID 28514442, 33961781]; ADIPOQ (BioGRID) [PMID 33961781]; BMP4 (BioGRID) [PMID 33961781]; BRICD5 (BioGRID) [PMID 33961781]; BRINP1 (BioGRID) [PMID 33961781]; BTNL2 (BioGRID) [PMID 33961781]; C1QB (BioGRID) [PMID 33961781]; CCL3 (BioGRID) [PMID 33961781]; CELA3A (BioGRID) [PMID 33961781]; CGREF1 (BioGRID) [PMID 33961781]; CRLF1 (BioGRID) [PMID 33961781]; DEFA5 (IntAct/BioGRID) [PMID 28514442]; DNASE1L1 (BioGRID) [PMID 33961781]; DNASE1L2 (BioGRID) [PMID 33961781]; EDN3 (BioGRID) [PMID 33961781]; ELSPBP1 (BioGRID) [PMID 33961781]; FIBIN (BioGRID) [PMID 33961781]; FMOD (BioGRID) [PMID 33961781]; GAA (BioGRID) [PMID 33961781]; HNRNPH1 (BioGRID) [PMID 26760575]; HTR2B (IntAct/BioGRID) [PMID 28298427]; ISLR (BioGRID) [PMID 33961781]; KLRD1 (BioGRID) [PMID 33961781]; LLCFC1 (BioGRID) [PMID 33961781]; LY6H (BioGRID) [PMID 33961781].
METRN interacts with LY86 (BioGRID) [PMID 33961781]; LYZL1 (BioGRID) [PMID 33961781]; MFAP4 (BioGRID) [PMID 33961781]; MGAT4C (IntAct/BioGRID) [PMID 28514442, 33961781]; OIT3 (BioGRID) [PMID 33961781]; P3H1 (BioGRID) [PMID 33961781]; PI15 (BioGRID) [PMID 33961781]; PRG2 (BioGRID) [PMID 33961781]; PRSS2 (BioGRID) [PMID 33961781]; PTCH1 (BioGRID) [PMID 33961781]; PTPRN (BioGRID) [PMID 33961781]; RIGI (BioGRID) [PMID 32513696]; SCGB2A2 (BioGRID) [PMID 33961781]; SDF2L1 (BioGRID) [PMID 33961781]; SERPINA6 (BioGRID) [PMID 33961781]; SFTPC (BioGRID) [PMID 33961781]; SIRPD (BioGRID) [PMID 33961781]; TMEM106A (BioGRID) [PMID 33961781]; TOR3A (BioGRID) [PMID 33961781]; TRIM25 (BioGRID) [PMID 29117863].